# G1 to G0 transition

Organism: Homo sapiens
Source: miEAA, miRPathDB GO Biological process mature

microRNAs (2):
hsa-miR-1178-5p, hsa-miR-34b-5p
